Gene set: MP_MYOCARDIUM_HYPERTROPHY
Species: Mus musculus
Database: MSigDB 2026.2.Mm, Mammalian Phenotype Ontology
Description: an increase in size of the myocardium, not due to increased cell number
Exact source: MP:0010633

Members (9):
Alpk3, Asxl3, Cmtm3, Col1a1, Cryab, Dusp14, Myh6, Pepd, Synm
